ADAP1 (Homo sapiens): relations recorded in curated interaction databases

ADAP1 interacts with ANP32A (BioGRID/HPRD) [PMID 12565890]; AP3B2 (HPRD) [PMID 12565890]; ARF6 (BioGRID) [PMID 15923660]; CSNK1A1 (IntAct/BioGRID/HPRD) [PMID 11278595, 12062430]; DDX39A (BioGRID) [PMID 32393512]; DVL3 (IntAct/BioGRID) [PMID 25416956]; GADD45A (IntAct/BioGRID) [PMID 21900206]; GOLGA2 (IntAct/BioGRID) [PMID 25416956]; GSK3B (IntAct/BioGRID) [PMID 21900206]; KIF13A (IntAct/DIP) [PMID 21057110]; KIF13B (IntAct/DIP) [PMID 21057110]; NCL (BioGRID/HPRD) [PMID 12565890, 18298663]; PIK3CA (BioGRID) [PMID 12893243]; PLEKHF2 (IntAct/BioGRID) [PMID 32296183]; PRKCA (HPRD) [PMID 12893243]; PRKCE (BioGRID/HPRD) [PMID 12893243]; PRKCI (BioGRID/HPRD) [PMID 12893243]; PRKCZ (BioGRID/HPRD) [PMID 12893243]; PRKD1 (BioGRID/HPRD) [PMID 12893243]; PSME3 (IntAct/BioGRID/HPRD) [PMID 16169070]; PURA (HPRD) [PMID 12565890]; RANBP9 (BioGRID) [PMID 18298663]; RAPGEF3 (HPRD) [PMID 12565890]; RPS9 (HPRD) [PMID 12565890]; SDCBP2 (IntAct/BioGRID) [PMID 25416956].
ADAP1 interacts with SRPK2 (IntAct) [PMID 23602568]; SRSF2 (HPRD) [PMID 12565890]; SUB1 (HPRD) [PMID 12565890]; SUPV3L1 (HPRD) [PMID 16176273]; SYNJ1 (BioGRID) [PMID 35831314].